# hsa-miR-376a-2-5p

Organism: Homo sapiens
Source: DIANA-TarBase v9

Targets supported by HITS-CLIP (77):
PRPF40A, ARHGEF10L, ANKHD1-EIF4EBP3, EIF4A2, CLTC, TP53INP2, VPS13C, CDC42BPB, LSM7, RASA1, FUNDC2, LRP6, SLITRK1, PLXNA3, ETV5, DSG2, RAB14, WDFY3, CCDC88C, FAT4, TPP2, DCC, TRMT6, FRYL, YME1L1,
GLG1, GTF2IRD1, NONO, DPYSL5, PDE3B, FAM135B, FAM20A, VMA12, PCDH11Y, KIF3C, ENC1, ZNF142, UBXN4, CPA2, CAMK2B, SDHB, CHD7, COG5, ARID1B, ZNF292, SQLE, DNAJC1, DISP2, AMBRA1, NKRF,
LRRC7, SNCAIP, MAP2, MACIR, PPL, MAP1B, DST, IPO5, CPEB2, MYCBP2, BRAP, DDX6, ASB1, ANKHD1, CTNNAL1, LRRC58, SLITRK2, SORT1, ASXL3, SH3PXD2A, FRS2, COPA, ENSG00000285854, PGM3, PCLO,
USP47, NELL2
